Organism: Caenorhabditis elegans
Source: Gene Ontology annotations
Aspect: biological process
Evidence codes: IMP mutant phenotype

Genes annotated directly (2):
- klp-18 (Kinesin motor domain-containing protein): involved in, IMP PMID:12937278
- klp-7 (Kinesin-like protein): involved in, IMP PMID:26370499

GO term: meiotic spindle assembly
The aggregation, arrangement and bonding together of a set of components to form the spindle that contributes to the process of meiosis.
Identifier: GO:0090306
Synonyms: spindle assembly involved in meiosis
Parent terms: is a meiotic spindle organization; is a spindle assembly; part of meiotic chromosome segregation
